# female gonad development

Organism: Macaca mulatta
Source: Gene Ontology annotations
Aspect: biological process
Evidence codes: IBA biological aspect of ancestor; IEA electronic annotation

The process whose specific outcome is the progression of the female gonad over time, from its formation to the mature structure.

Genes annotated directly (1):
- CYP19A1 (cytochrome P450 family 19 subfamily A member 1): involved in, IBA; IEA

Genes annotated directly: involved in, IEA (7):
NR5A1, NR2F2, CCDC182, COL9A3, ZFP42, NUP107, QSOX2

Further genes annotated to more specific terms (26):
- EIF2B5 (eukaryotic translation initiation factor 2B subunit epsilon)
- FSHR (follicle stimulating hormone receptor)
- AKAP8 (A-kinase anchoring protein 8)
- LSM14B (LSM family member 14B)
- SLIT3 (slit guidance ligand 3)
- EIF2B4 (eukaryotic translation initiation factor 2B subunit delta)
- CEBPB (CCAAT enhancer binding protein beta)
- FSHB (follicle stimulating hormone subunit beta)
- LOC114674119 (choriogonadotropin subunit beta)
- LHB (luteinizing hormone subunit beta)
- NPPC (natriuretic peptide C)
- SLIT2 (slit guidance ligand 2)
- NRIP1 (nuclear receptor interacting protein 1)
- SOD1 (superoxide dismutase 1)
- EIF2B2 (eukaryotic translation initiation factor 2B subunit beta)
- HYAL3 (hyaluronidase 3)
- ZNF830 (zinc finger protein 830)
- LHCGR (luteinizing hormone/choriogonadotropin receptor)
- INHBA (inhibin subunit beta A)
- KIT (KIT proto-oncogene, receptor tyrosine kinase)
- AMH (anti-Mullerian hormone)
- BMPR1B (bone morphogenetic protein receptor type 1B)
- CGB8 (chorionic gonadotropin, beta polypeptide 8)
- TNFAIP6 (TNF alpha induced protein 6)
- NPR2 (natriuretic peptide receptor 2)
- FOXL2 (forkhead box L2)

Identifier: GO:0008585
Parent terms: is a gonad development; part of development of primary female sexual characteristics
Child terms with annotated genes: ovarian follicle development (24); ovulation from ovarian follicle (1); ovarian follicle atresia (1); luteinization (1); luteolysis (2)
